GO term: cell migration
Species: Macaca mulatta
Database: Gene Ontology annotations
Description: The controlled self-propelled movement of a cell from one site to a destination guided by molecular cues.
Identifier: GO:0016477
Parent terms: is a cell motility
Child terms with annotated genes: ameboidal-type cell migration (54); neuron migration (48); substrate-dependent cell migration (8); glial cell migration (15); primordial germ cell migration (1); muscle cell migration (14); cell migration in hindbrain (3); hypothalamus cell migration (6); forebrain cell migration (22); cell migration involved in vasculogenesis (1); hematopoietic stem cell migration (4); cell migration involved in kidney development (1); endothelial cell migration (52); wound healing, spreading of cells (19); leukocyte migration (144); cell chemotaxis (170); cell migration involved in heart development (11); neuroblast migration (1); lymphoid lineage cell migration (2); skeletal muscle satellite cell migration (2); anterior visceral endoderm cell migration (1)
Aspect: biological process
Further genes annotated only to more specific terms: 374
Evidence codes: IBA biological aspect of ancestor; IEA electronic annotation; ISS sequence or structural similarity

Genes annotated directly (8):
- ADGRG1 (adhesion G protein-coupled receptor G1): involved in, IEA; ISS
- DCHS1 (dachsous cadherin-related 1): involved in, IEA; IBA
- MRGPRX2 (MAS related GPR family member X2): involved in, ISS
- ENPEP (glutamyl aminopeptidase): involved in, ISS
- TGFB2 (transforming growth factor beta 2): involved in, ISS; IEA
- CORO1B (coronin 1B): involved in, IEA; IBA
- ADGRE2 (adhesion G protein-coupled receptor E2): involved in, IEA; ISS
- BCAR1 (BCAR1 scaffold protein, Cas family member): involved in, IEA; IBA

Genes annotated directly: involved in, IBA (103):
APC2 ARPC5L AXL CARMIL2 CARMIL3 CASS4 CD151 CD248 CDH1 CDH10 CDH11 CDH12 CDH13 CDH15 CDH17 CDH18 CDH19 CDH2 CDH20 CDH22 CDH23 CDH24 CDH26 CDH3 CDH4
CDH5 CDH6 CDH7 CDH8 CDH9 CLEC14A CORO1A CORO7 CRK CSF1R CTNNA1 CTNNA2 CTNNA3 CTTN DOCK1 DOCK2 EFS FLT3 FLT4 FMNL1 FMNL2 FSCN2 FSCN3 GPC1 GPC2
GPC3 GPC4 GPC5 GRB2 HCLS1 ITGB1 ITGB3 ITGB4 ITGB6 ITGB8 ITGBL1 JAM3 KDR LAMB1 LAMB2 LAMB3 LAMB4 LOC114672186 LOC720791 MEGF9 MERTK MNMIP1 MST1R NCK1 NCK2
NCKAP1L NDE1 NDEL1 NEDD9 NTN4 PAK1 PAK2 PDPN PIK3C2A PIK3C2B PIK3C2G PIK3CA PIK3CB PIK3CD PIK3CG RHOD RHOF SH3KBP1 SYDE1 SYDE2 TYRO3 USP9X USP9Y VAV1 VAV2
VAV3 WWC2 WWC3

Genes annotated directly: involved in, IEA (89):
- MYO18A (myosin XVIIIA)
- PECAM1 (platelet and endothelial cell adhesion molecule 1)
- SIX2 (SIX homeobox 2)
- TMEM18 (transmembrane protein 18)
- TNFAIP1 (TNF alpha induced protein 1)
- NARS1 (asparaginyl-tRNA synthetase 1)
- ATN1 (atrophin 1)
- PHB2 (prohibitin 2)
- ERBB4 (erb-b2 receptor tyrosine kinase 4)
- KNSTRN (kinetochore localized astrin (SPAG5) binding protein)
- PDGFRA (platelet derived growth factor receptor alpha)
- PEAK1 (pseudopodium enriched atypical kinase 1)
- COL5A1 (collagen type V alpha 1 chain)
- MRGPRX1 (MAS-related GPR, member X1)
- GOLPH3 (golgi phosphoprotein 3)
- CD63 (CD63 molecule)
- PLCG1 (phospholipase C gamma 1)
- MDK (midkine)
- HBEGF (heparin binding EGF like growth factor)
- FMN2 (formin 2)
- CDC42BPA (CDC42 binding protein kinase alpha)
- CD44 (CD44 molecule)
- PPP1R9B (protein phosphatase 1 regulatory subunit 9B)
- EPHB3 (EPH receptor B3)
- NOX1 (NADPH oxidase 1)
- PALLD (palladin, cytoskeletal associated protein)
- BRAT1 (BRCA1 associated ATM activator 1)
- CUL3 (cullin 3)
- RASGEF1A (RasGEF domain family member 1A)
- USP33 (ubiquitin specific peptidase 33)
- MMP9 (matrix metallopeptidase 9)
- PTPRK (protein tyrosine phosphatase receptor type K)
- JUP (junction plakoglobin)
- IL12A (interleukin 12A)
- ITGB1BP1 (integrin subunit beta 1 binding protein 1)
- CXCL17 (C-X-C motif chemokine ligand 17)
- OCIAD2 (OCIA domain containing 2)
- EPHA2 (EPH receptor A2)
- ADAMTS12 (ADAM metallopeptidase with thrombospondin type 1 motif 12)
- FOXC1 (forkhead box C1)
- PDGFRB (platelet derived growth factor receptor beta)
- EMILIN1 (elastin microfibril interfacer 1)
- ITGAV (integrin subunit alpha V)
- MISP (mitotic spindle positioning)
- USP45 (ubiquitin specific peptidase 45)
- TIAM1 (TIAM Rac1 associated GEF 1)
- EPHB1 (EPH receptor B1)
- IL12B (interleukin 12B)
- KCTD13 (potassium channel tetramerization domain containing 13)
- PTK6 (protein tyrosine kinase 6)
- NANOS1 (nanos C2HC-type zinc finger 1)
- L1CAM (L1 cell adhesion molecule)
- DEPDC1B (DEP domain containing 1B)
- LAMC1 (laminin subunit gamma 1)
- IQGAP1 (IQ motif containing GTPase activating protein 1)
- NFATC2 (nuclear factor of activated T cells 2)
- RAB40C (RAB40C, member RAS oncogene family)
- PHLDB2 (pleckstrin homology like domain family B member 2)
- ZNF346 (zinc finger protein 346)
- RHOA (ras homolog family member A)
- A0A5F7ZAL9
- PTPRF (protein tyrosine phosphatase receptor type F)
- AVL9 (AVL9 cell migration associated)
- VTN (vitronectin)
- CDC42BPB (CDC42 binding protein kinase beta)
- CCL21 (C-C motif chemokine ligand 21)
- PRAG1 (PEAK1 related, kinase-activating pseudokinase 1)
- BAMBI (BMP and activin membrane bound inhibitor)
- IGFBP6 (insulin like growth factor binding protein 6)
- CEP85 (centrosomal protein 85)
- S1PR1 (sphingosine-1-phosphate receptor 1)
- THBS1 (thrombospondin 1)
- SPATA13 (spermatogenesis associated 13)
- RHBDF1 (rhomboid 5 homolog 1)
- MMP2 (matrix metallopeptidase 2)
- ARHGAP35 (Rho GTPase activating protein 35)
- C5 (complement C5)
- MAPRE1 (microtubule associated protein RP/EB family member 1)
- SPDL1 (spindle apparatus coiled-coil protein 1)
- PTK7 (protein tyrosine kinase 7 (inactive))
- CXCR4 (C-X-C motif chemokine receptor 4)
- MAS1 (MAS1 proto-oncogene, G protein-coupled receptor)
- RAB1A (RAB1A, member RAS oncogene family)
- CCDC88A (coiled-coil domain containing 88A)
- OR51E2 (olfactory receptor, family 51, subfamily E, member 2)
- PDPK1 (3-phosphoinositide dependent protein kinase 1)
- LCP1 (lymphocyte cytosolic protein 1)
- GAS6 (growth arrest specific 6)
- SH3BP1 (SH3 domain binding protein 1)

Genes annotated directly: involved in, IBA; IEA (16):
PRICKLE1, WWC1, DOCK5, CD2AP, FLT1, FMNL3, ASAP3, FSCN1, APC, A0A1D5QGH4, CARMIL1, PODXL, ITGB5, TMIGD1, KIT, GPC6
